# HIV Infection

Organism: Homo sapiens
Source: Harmonizome dataset Reactome Pathways 2024
Set type: pathway
Association: protein-pathway associations from curated pathways
Measurement: association by literature curation

A Lentivirus infectious disease that results_in destruction of immune system, leading to life-threatening opportunistic infections and cancers, has_agent Human immunodeficiency virus 1 or has_agent Human immunodeficiency virus 2, which are transmitted_by sexual contact, transmitted_by transfer of blood, semen, vaginal fluid, pre-ejaculate, or breast milk, transmitted_by congenital method, and transmitted_by contaminated needles. The virus infects helper T cells (CD4+ T cells) which are directly or indirectly destroyed, macrophages, and dendritic cells. The infection has_symptom diarrhea, has_symptom fatigue, has_symptom fever, has_symptom vaginal yeast infection, has_symptom headache, has_symptom mouth sores, has_symptom muscle aches, has_symptom sore throat, and has_symptom swollen lymph glands.. Includes the spectrum of human immunodeficiency virus infections that range from asymptomatic seropositivity, thru AIDS-related complex (ARC), to acquired immunodeficiency syndrome (AIDS).|An infection caused by the human immunodeficiency virus. (Experimental Factor Ontology, EFO_0000764)

Genes (219):
AAAS, ADRM1, AP1B1, AP1G1, AP1M1, AP1M2, AP1S1, AP1S2, AP1S3, AP2A1, AP2A2, AP2B1, AP2M1, AP2S1, APOBEC3G, ARF1, ATP6V1H, B2M, BANF1, BTRC, CCNH, CCNK, CCNT1, CCNT2, CCR5,
CD247, CD28, CD4, CD8B, CDK7, CDK9, CHMP2A, CHMP2B, CHMP3, CHMP4A, CHMP4B, CHMP4C, CHMP5, CHMP6, CHMP7, CTDP1, CUL5, CXCR4, DOCK2, ELL, ELMO1, ELOA, ELOA2, ELOB, ELOC,
ERCC2, ERCC3, FEN1, FURIN, FYN, GTF2A1, GTF2A2, GTF2B, GTF2E1, GTF2E2, GTF2F1, GTF2F2, GTF2H1, GTF2H2, GTF2H3, GTF2H4, GTF2H5, HCK, HLA-A, HMGA1, KPNA1, KPNB1, LCK, LIG1, LIG4,
LOC124904439, MNAT1, MVB12A, MVB12B, NCBP1, NCBP2, NDC1, NEDD4L, NELFA, NELFB, NELFCD, NELFE, NMT1, NMT2, NPM1, NUP107, NUP133, NUP153, NUP155, NUP160, NUP188, NUP205, NUP210, NUP214, NUP35,
NUP37, NUP42, NUP43, NUP50, NUP54, NUP58, NUP62, NUP85, NUP88, NUP93, NUP98, PACS1, PAK2, PDCD6IP, POLR2A, POLR2B, POLR2C, POLR2D, POLR2E, POLR2F, POLR2G, POLR2H, POLR2I, POLR2J, POLR2K,
POLR2L, POM121, POM121C, PPIA, PSIP1, PSMA1, PSMA2, PSMA3, PSMA4, PSMA5, PSMA6, PSMA7, PSMB1, PSMB2, PSMB3, PSMB4, PSMB5, PSMB6, PSMB7, PSMC1, PSMC2, PSMC3, PSMC4, PSMC5, PSMC6,
PSMD1, PSMD11, PSMD12, PSMD13, PSMD14, PSMD2, PSMD3, PSMD6, PSMD7, PSMD8, RAC1, RAE1, RAN, RANBP1, RANBP2, RANGAP1, RBX1, RCC1, RNGTT, RNMT, RPS27A, SEC13, SEH1L, SEM1, SKP1,
SLC25A4, SLC25A5, SLC25A6, SSRP1, SUPT16H, SUPT4H1, SUPT5H, TAF1, TAF10, TAF11, TAF12, TAF13, TAF15, TAF1L, TAF2, TAF3, TAF4, TAF4B, TAF5, TAF6, TAF7, TAF7L, TAF9, TAF9B, TBP,
TCEA1, TPR, TSG101, UBA52, UBAP1, UBB, UBC, VPS28, VPS37A, VPS37B, VPS37C, VPS37D, VPS4A, VPS4B, VTA1, XPO1, XRCC4, XRCC5, XRCC6

Link: https://reactome.org/PathwayBrowser/#/R-HSA-162906
